microRNA set: CUGAGGC
Species: Homo sapiens
Database: miEAA, miRBase Seed family mature

microRNAs (1):
- hsa-miR-4649-3p
